Factor: E4F1 (E4F transcription factor 1) (part 3 of 3)
Species: Homo sapiens
Database: GTRD 20.06
Method: at least one ChIP-seq meta-cluster of the factor in the promoter, -1000 to +100 bp from the transcription start site

Bound genes, continued:
PLK4, PLOD3, PLPBP, PLPP6, PLS1, PLSCR1, PLSCR2, PLTP, PLXNA3, PLXND1, PMEL, PMFBP1, PMM1, PMPCA, PMPCB, PMS1, PMS2, PMS2CL, PMS2P4, PMVK, PNCK, PNKD, PNMA8C, PNMT, PNN,
PNPLA4, PNPLA6, PNPLA7, PNPLA8, PNPO, PNRC1, PNRC1-DT, PNRC2, POC1A, POC1B-GALNT4, POC5, POFUT3, POGK, POGLUT2, POGZ, POLA1, POLD2, POLD4, POLDIP2, POLDIP3, POLE, POLE3, POLG, POLG-DT, POLG2,
POLI, POLK, POLR1A, POLR1B, POLR1C, POLR1F, POLR1G, POLR2B, POLR2C, POLR2E, POLR2F, POLR2F-AS1, POLR2I, POLR2J, POLR2J2, POLR2J2-UPK3BL1, POLR2J3-UPK3BL2, POLR2J4, POLR2K, POLR2L, POLR2M, POLR3A, POLR3B, POLR3C, POLR3E,
POLR3F, POLR3G, POLR3GL, POLR3H, POM121, POM121C, POMP, POP4, POP5, POR, PPA1, PPCDC, PPCS, PPEF1, PPFIA3, PPIA, PPIB, PPID, PPIH, PPIL1, PPIL2, PPIL3, PPIL4, PPIL6, PPIP5K2,
PPM1A, PPM1B, PPM1L, PPME1, PPP1CB, PPP1CC, PPP1R10, PPP1R11, PPP1R12B, PPP1R12C, PPP1R13L, PPP1R15B, PPP1R21, PPP1R27, PPP1R35, PPP1R37, PPP1R3A, PPP1R3D, PPP1R3F, PPP2CB, PPP2R1A, PPP2R3C, PPP2R5A, PPP2R5B, PPP2R5C,
PPP2R5E, PPP3CB-AS1, PPP3R1, PPP4C, PPP4R3B, PPP4R3B-DT, PPP5C, PPP5D1P, PPP6C, PPP6R1, PPP6R3, PPRC1, PPWD1, PRADC1, PRAME, PRAME-AS, PRANCR, PRC1, PRCC, PRCP, PRDM10, PRDM16, PRDM4, PRDX2, PRDX5,
PREB, PREPL, PRICKLE3, PRIM2, PRKAB1, PRKAB1-AS1, PRKACA, PRKAG1, PRKAR1A, PRKAR1B, PRKAR2A-AS1, PRKCE, PRKCH, PRKCI, PRKCSH, PRKD1, PRKD2, PRKDC, PRKN, PRKRIP1, PRMT1, PRMT3, PRMT5, PRMT5-DT, PRMT6,
PRMT7, PROCA1, PRORP, PROSER1, PROSER2-AS1, PROSER3, PRP4K, PRPF18, PRPF19, PRPF3, PRPF38A, PRPF39-DT, PRPF4, PRPF40A, PRPF40B, PRPF6, PRPF8, PRR13, PRR14, PRR14L, PRR3, PRR5, PRRC2C, PRRG2, PRSS16,
PRSS27, PRSS8, PSAP, PSD2-AS1, PSD4, PSENEN, PSIP1, PSMA1, PSMA2, PSMA3, PSMA3-AS1, PSMA4, PSMA5, PSMA6, PSMB1, PSMB10, PSMB3, PSMB5, PSMB6, PSMB7, PSMC1, PSMC2, PSMC3IP, PSMC5, PSMD1,
PSMD10, PSMD12, PSMD13, PSMD14, PSMD14-DT, PSMD3, PSMD4, PSMD6, PSMD7, PSMD7-DT, PSMD8, PSME3, PSME3IP1, PSMF1, PSMG2, PSMG3, PSMG3-AS1, PSMG4, PSRC1, PSTK, PTBP1, PTCD2, PTCD3, PTCH1, PTDSS1,
PTDSS2, PTEN, PTGES2, PTGES2-DT, PTGES3L, PTGES3L-AARSD1, PTHLH, PTK2B, PTK7, PTMA, PTOV1, PTP4A2, PTPA, PTPN1, PTPN11, PTPN12, PTPN18, PTPN22, PTPN23, PTPN23-DT, PTPN4, PTPRH, PTRH1, PTRH2, PTRHD1,
PTS, PTTG1IP, PUF60, PUM3, PURB, PUS1, PUS10, PUS3, PUS7, PUSL1, PWP1, PWWP2A, PXK, PXMP2, PXMP4, PXN, PXN-AS1, PYCR2, PYCR3, PYGB, PYM1, PYROXD1, PYURF, QARS1, QNG1,
QPCTL, QRFP, QRICH1, QSOX1, QTRT1, QTRT2, R3HCC1L, R3HDM2, R3HDM2-DT, RAB11A, RAB11B, RAB11B-AS1, RAB11FIP2, RAB12, RAB14, RAB18, RAB1A, RAB21, RAB26, RAB27A, RAB28, RAB29, RAB2B, RAB39A, RAB3IL1,
RAB40B, RAB4B, RAB5A, RAB5B, RAB5C, RAB5IF, RAB8A, RABAC1, RABEP2, RABEPK, RABGAP1L, RABGEF1, RABGGTA, RABL2A, RABL2B, RABL3, RACGAP1, RAD1, RAD17, RAD18, RAD21, RAD23A, RAD23B, RAD50, RAD51,
RAD51-AS1, RAD51AP1, RAD51AP2, RAD51B, RAD51C, RAD51D, RAD52, RAD54L, RAD9A, RAD9B, RAE1, RAF1, RAG1, RALA, RALB, RALBP1, RALGAPA1, RALGAPB, RALY, RANBP1, RANBP10, RANBP3, RANBP3-DT, RANBP9, RANGAP1,
RAP1GAP, RAP2A, RAPGEF3, RAPGEF6, RARA, RARB, RARS2, RASAL1, RASGRP4, RASSF1, RASSF4, RASSF5, RASSF7, RB1CC1, RBAK, RBAK-RBAKDN, RBBP4, RBBP5, RBBP7, RBCK1, RBKS, RBL1, RBL2, RBM10, RBM11,
RBM12, RBM15, RBM15-AS1, RBM18, RBM19, RBM23, RBM25, RBM26, RBM26-AS1, RBM27, RBM27-POU4F3, RBM28, RBM3, RBM33, RBM33-DT, RBM34, RBM38, RBM39, RBM42, RBM45, RBM47, RBM48, RBM6, RBM7, RBM8A,
RBMS2, RBMX, RBMX2, RBMXL1, RBPJ, RBSN, RC3H2, RCAN1, RCAN3, RCBTB2, RCC1, RCC2, RCCD1, RCE1, RCHY1, RCOR3, RDH10, RDH10-AS1, RDH11, RDH13, RDH14, RECQL, RECQL5, REDIC1, REEP4,
RELN, REPS1, RER1, RERE, RERG, RESF1, RETSAT, REV3L, REXO2, REXO4, REXO5, RFC2, RFC5, RFT1, RFWD3, RFX1, RFX2, RFX5, RFX5-AS1, RGL2, RGS14, RGS19, RGS2, RGS5, RGS9BP,
RHBDD2, RHBDD3, RHBDF1, RHCE, RHOA, RHOBTB3, RHOQ, RHOT2, RIC8A, RIC8B, RILP, RILPL2, RIMBP2, RIMBP3, RIMOC1, RIN1, RINL, RINT1, RIOK1, RIOK2, RIOK3, RIOX1, RIT1, RITA1, RLF,
RLIG1, RLIM, RMC1, RMDN1, RMI1, RMI2, RMND1, RN7SKP175, RN7SKP9, RN7SL2, RN7SL241P, RN7SL363P, RN7SL521P, RN7SL525P, RN7SL672P, RN7SL774P, RN7SL832P, RN7SL836P, RNA5S12, RNA5SP122, RNA5SP146, RNA5SP155, RNA5SP20, RNA5SP21, RNA5SP283,
RNA5SP324, RNA5SP528, RNA5SP96, RNASEH2B, RNASEH2C, RNASEK, RNASEK-C17orf49, RND2, RNF10, RNF103, RNF111, RNF115, RNF121, RNF123, RNF126, RNF13, RNF139, RNF139-DT, RNF166, RNF167, RNF168, RNF169, RNF181, RNF183, RNF185,
RNF187, RNF19A, RNF20, RNF207, RNF213-AS1, RNF215, RNF216, RNF220, RNF26, RNF34, RNF38, RNF4, RNF40, RNF44, RNF6, RNF7, RNF8, RNFT2, RNGTT, RNH1, RNMT, RNPC3, RNPC3-DT, RNPEP, RNPEPL1,
RNPS1, RNU1-1, RNU1-108P, RNU11, RNU12, RNU5B-1, RNU5E-4P, RNU6-1055P, RNU6-1160P, RNU6-1216P, RNU6-1219P, RNU6-1237P, RNU6-1276P, RNU6-169P, RNU6-678P, RNU6-781P, RNU6-9, RNU6-92P, RNU6-975P, RNU6-992P, RNU6ATAC, RNU7-107P, RNU7-124P, RNU7-27P, RNVU1-15,
RNVU1-19, RNVU1-26, RNVU1-27, RNVU1-28, RNVU1-2A, RNVU1-3, RNVU1-4, ROMO1, RORA-AS1, RPA2, RPA3, RPAIN, RPAP1, RPE, RPF1, RPF2, RPGR, RPGRIP1, RPGRIP1L, RPIA, RPL10A, RPL10P15, RPL12, RPL13, RPL13A,
RPL14, RPL15, RPL15P11, RPL17, RPL17-C18orf32, RPL17P41, RPL18, RPL18A, RPL19, RPL21, RPL21P96, RPL22, RPL22L1, RPL23, RPL23A, RPL23AP21, RPL23AP7, RPL23AP77, RPL23AP79, RPL23AP82, RPL24, RPL26, RPL26L1, RPL26L1-AS1, RPL27,
RPL27A, RPL29, RPL30, RPL31, RPL32, RPL32P3, RPL34, RPL34-DT, RPL34P27, RPL36, RPL36A, RPL36A-HNRNPH2, RPL36AL, RPL37, RPL37A, RPL37A-DT, RPL38, RPL3L, RPL4, RPL5, RPL6, RPL7, RPL7A, RPL7P3, RPLP0,
RPN1, RPN2, RPP14, RPP38-DT, RPP40, RPRD1B, RPS11, RPS12, RPS13, RPS14, RPS15, RPS16, RPS17, RPS18, RPS19, RPS19BP1, RPS2, RPS20, RPS20P28, RPS21, RPS21-DT, RPS25, RPS26, RPS27, RPS27A,
RPS27L, RPS29, RPS3, RPS3A, RPS5, RPS6, RPS6KA3, RPS6KB2, RPS6KC1, RPS6KL1, RPS7, RPS8, RPTOR, RRAGA, RRAGC, RRAGC-DT, RRAS, RRAS2, RRM1, RRM2B, RRN3, RRP12, RRP15, RRP8, RRP9,
RRS1, RRS1-DT, RSAD2, RSBN1, RSPH1, RSPH1-DT, RSPH14, RSPH3, RSPRY1, RSRC1, RSRC2, RSRP1, RSU1, RTBDN, RTCA, RTEL1, RTEL1-TNFRSF6B, RTF1, RTF2, RTN4, RTRAF, RTTN, RUBCN, RUFY3, RUMY1,
RUNDC1, RUSC1, RUSF1, RUSF1-DT, RUVBL1, RUVBL2, RWDD1, RWDD2A, RWDD2B, RWDD4, RXRB, RXYLT1, RYK, S100A11, S100A2, S100PBP, S100Z, SAC3D1, SACK1A, SACK1H, SACM1L, SAE1, SAFB, SAFB2, SAGE1,
SAMD15, SAMD4B, SAMD8, SAMM50, SAMMSON, SAMSN1, SAMSN1-AS1, SAMTOR, SAP130, SAP30, SAP30-DT, SAP30BP, SAP30L, SAP30L-AS1, SARAF, SARM1, SARNP, SARS1, SARS2, SART1, SART3, SASS6, SAT1, SAT1-DT, SAXO1,
SAXO5, SAXO6, SAYSD1, SBNO1-AS1, SBNO2, SC5D, SCAI, SCAMP1, SCAMP2, SCAMP3, SCAP, SCARB1, SCARNA13, SCARNA16, SCARNA2, SCART1, SCD, SCFD2, SCG3, SCGB1A1, SCHLAP1, SCN9A, SCO2, SCP2, SCRN3,
SCYL2, SCYL3, SDAD1, SDCBP, SDCBP2, SDCCAG8, SDF4, SDHAF1, SDHAF2, SDHAF3, SDHB, SDHD, SDR39U1, SEC11A, SEC14L1, SEC1P, SEC22B, SEC22C, SEC23A, SEC23B, SEC24A, SEC24C, SEC31A, SEC61A2, SEC61B,
SEC61G, SEC61G-DT, SECISBP2, SEH1L, SEL1L, SELENBP1, SELENOF, SELENOH, SELENOO, SELENOS, SELENOW, SEM1, SEMA3B, SEMA4B, SEMA4C, SEMA4D, SEMA4F, SEMA6A, SENP1, SENP6, SENP8, SEPTIN1, SEPTIN10, SEPTIN6, SEPTIN7,
SEPTIN7-DT, SEPTIN7P13, SEPTIN7P2, SEPTIN7P9, SEPTIN9, SERAC1, SERBP1, SERINC3, SERINC4, SERP1, SERPINH1, SERPINI1, SERTAD1, SESN2, SESN3, SET, SETD1A, SETD2, SETD4, SETD5, SETD6, SETD9, SETDB1, SETMAR, SF1,
SF3A1, SF3A2, SF3A3, SF3B1, SF3B2, SF3B3, SF3B4, SF3B5, SF3B6, SFI1, SFN, SFR1, SFT2D1, SFT2D2, SFT2D3, SFXN2, SGF29, SGMS1, SGO1, SGO2, SGTA, SH2B1, SH2D1B, SH2D2A, SH2D3C,
SH2D5, SH2D6, SH3BGRL, SH3BGRL2, SH3BGRL3, SH3BP2, SH3BP5, SH3BP5L, SH3GL3, SH3GLB1, SHARPIN, SHB, SHBG, SHC1, SHFL, SHISA5, SHKBP1, SHLD1, SHLD2, SHOC2, SHPK, SHPRH, SHQ1, SIAE, SIDT2,
SIGIRR, SIGMAR1, SIK2, SIK3, SIKE1, SIN3A, SIPA1L1, SIPA1L3, SIRAL2, SIRT2, SIRT3, SIRT4, SIRT6, SIRT7, SKA1, SKAP2, SKIC2, SKP2, SLAIN2, SLBP, SLC11A2, SLC12A2, SLC12A2-DT, SLC12A5, SLC12A5-AS1,
SLC12A6, SLC13A3, SLC15A4, SLC16A13, SLC16A5, SLC16A6, SLC1A5, SLC22A11, SLC22A5, SLC25A1, SLC25A11, SLC25A14, SLC25A16, SLC25A19, SLC25A20, SLC25A25, SLC25A26, SLC25A3, SLC25A32, SLC25A36, SLC25A38, SLC25A4, SLC25A40, SLC25A42, SLC25A44,
SLC25A45, SLC25A46, SLC25A5, SLC25A5-AS1, SLC26A2, SLC27A1, SLC27A5, SLC28A2-AS1, SLC29A2, SLC2A3, SLC2A5, SLC2A9, SLC30A4, SLC30A5, SLC30A6, SLC30A6-DT, SLC30A9, SLC31A1, SLC33A1, SLC33A2, SLC35A1, SLC35A2, SLC35A3, SLC35A4, SLC35A5,
SLC35B1, SLC35B3, SLC35B4, SLC35C1, SLC35D2, SLC35E1, SLC35E2B, SLC35E3, SLC35F2, SLC35F5, SLC35F6, SLC36A1, SLC36A4, SLC37A3, SLC37A4, SLC38A1, SLC38A10, SLC38A12, SLC38A6, SLC38A9, SLC39A1, SLC39A11, SLC39A13, SLC39A3, SLC39A4,
SLC39A7, SLC39A8, SLC39A9, SLC41A1, SLC41A3, SLC43A2, SLC43A3, SLC44A1, SLC45A4, SLC48A1, SLC49A4, SLC4A1AP, SLC4A2, SLC52A1, SLC52A2, SLC60A1, SLC60A2, SLC60A2-DT, SLC61A1, SLC66A3, SLC67A1, SLC71A3P, SLC7A6OS, SLC7A7, SLC9A1,
SLC9A2, SLC9A6, SLC9A8, SLC9B1, SLC9D1, SLEAR, SLF2, SLFN12L, SLFN5, SLIRP, SLIRP-OT1, SLMAP, SLTM, SLU7, SLX4, SLX4IP, SLX9, SMAP1, SMAP2, SMARCA2, SMARCAD1, SMARCAD1-DT, SMARCAL1, SMARCC1, SMARCC2,
SMARCD2, SMC3, SMC6, SMCR8, SMG1P3, SMG1P5, SMG7, SMG7-AS1, SMG8, SMIM12, SMIM13, SMIM15, SMIM20, SMIM29, SMIM7, SMNDC1, SMPD1, SMPD2, SMPD3, SMPD4P1, SMUG1, SMYD2, SMYD3, SMYD5, SNAI3-AS1,
SNAP23, SNAP29, SNAP47, SNAPC5, SNAPIN, SND1, SNF8, SNHG10, SNHG11, SNHG17, SNHG19, SNHG20, SNHG21, SNHG25, SNHG29, SNHG3, SNHG32, SNHG5, SNIP1, SNORA13, SNORA14B, SNORA21, SNORA26, SNORA50C, SNORA57,
SNORA78, SNORA80D, SNORD101, SNORD104, SNORD13, SNORD15A, SNORD35B, SNORD42B, SNORD46, SNORD48, SNORD50B, SNORD54, SNORD55, SNORD58B, SNORD60, SNORD84, SNRNP200, SNRNP27, SNRNP35, SNRNP40, SNRNP70, SNRPA, SNRPA1, SNRPA1-DT, SNRPB,
SNRPB2, SNRPD1, SNRPD2, SNRPD3, SNRPE, SNRPF, SNRPF-DT, SNRPG, SNTB2, SNU13, SNUPN, SNX1, SNX10, SNX11, SNX12, SNX14, SNX15, SNX16, SNX17, SNX19, SNX22, SNX3, SNX30, SNX30-DT, SNX32,
SNX4, SNX8, SOCS2, SOCS4, SOCS5, SOD2, SORBS1, SORT1, SOS1, SOWAHC, SOX2-OT, SP1, SP100, SP110, SP2, SP3, SP4, SPA17, SPACA5, SPACA6, SPAG16, SPAG17, SPAG7, SPAG8, SPATA17,
SPATA2, SPATA24, SPATA33, SPATA4, SPATA41, SPATA6, SPC25, SPCS1, SPDL1, SPEG, SPEN, SPG21, SPHK2, SPI1, SPICE1, SPIDR, SPINT2, SPNS1, SPOCD1, SPON2, SPOP, SPOPL, SPPL2A, SPPL2B, SPPL3,
SPRED2, SPRING1, SPRTN, SPRY3, SPRYD3, SPSB3, SPTAN1, SPTLC1, SPTLC2, SPTSSA, SQLE, SQLE-DT, SQSTM1, SRA1, SRBD1, SRD5A1, SRD5A3-AS1, SREBF1, SREBF2, SREK1, SREK1IP1, SRF, SRFBP1, SRGAP2, SRGAP3,
SRGN, SRP19, SRP54, SRP72P2, SRP9, SRPK2, SRPRA, SRRT, SRSF10, SRSF11, SRSF2, SRSF4, SRSF5, SRSF7, SRSF8, SS18, SSBP1, SSBP2, SSNA1, SSR1, SSR2, SSR3, SSR4P1, ST13, ST3GAL2,
ST7-AS1, ST7-OT4, ST7L, ST8SIA6-AS1, STAG3, STAG3L1, STAG3L3, STAG3L4, STAG3L5P, STAM, STAM-DT, STAM2, STAP2, STARD10, STARD3, STARD4, STAT2, STAT3, STAT6, STAU1, STEAP3, STIL, STIP1, STK11IP, STK25,
STK26, STK3, STK35, STK38L, STK4, STK4-DT, STK40, STKLD1, STMN3, STMP1, STOML2, STRADA, STRADB, STRN, STRN3, STT3A, STT3A-AS1, STX10, STX12, STX18, STX18-AS1, STX1B, STX2, STX4, STX5-DT,
STX6, STX8, STXBP2, STXBP4, STXBP5-AS1, STYXL1, SUB1, SUCLG1, SUCLG2, SUCLG2-DT, SUDS3, SUGCT, SUGP1, SUGP2, SUGT1, SUGT1-DT, SUGT1P4-STRA6LP, SUGT1P4-STRA6LP-CCDC180, SULF1, SUMO1, SUMO2, SUN2, SUPT16H, SUPT4H1, SUPT5H,
SUPT7L, SUPV3L1, SURF1, SURF2, SURF4, SWI5, SWT1, SYAP1, SYCE3, SYF2, SYMPK, SYN3, SYNGR4, SYNJ1, SYNJ2BP, SYNJ2BP-COX16, SYNRG, SYPL1, SYS1, SYS1-DBNDD2, SYT11, SYT12, SYT3, SYT5, SYT7,
SYTL3, SYVN1, SZRD1, SZT2, TAB2, TAB3, TACC3, TACO1, TADA1, TADA3, TAF1, TAF10, TAF11, TAF12, TAF13, TAF15, TAF1A, TAF1A-AS1, TAF1B, TAF1C, TAF1D, TAF2, TAF3, TAF5, TAF8,
TAF9, TAFA2, TAFAZZIN, TAGAP-AS1, TAGLN2, TANGO2, TANK, TAOK3, TARDBP, TARS1, TARS2, TAS1R1, TASOR, TASOR2, TASP1, TATDN1, TATDN2, TAX1BP1, TBC1D10A, TBC1D10B, TBC1D10C, TBC1D14, TBC1D15, TBC1D19, TBC1D2,
TBC1D22A, TBC1D23, TBC1D25, TBC1D8, TBC1D8-AS1, TBC1D9-AS1, TBCB, TBCCD1, TBCD, TBCEL, TBCK, TBK1, TBL1X, TBL1XR1, TBL3, TBP, TBPL1, TBX18, TBX6, TCAF1, TCAM1P, TCEA1, TCEA2, TCEANC2, TCERG1,
TCF12, TCF19, TCF3, TCF7L1, TCHP, TCOF1, TCP1, TCP11L2, TCTA, TCTN1, TCTN3, TDG, TDP1, TDP2, TDRKH, TDRKH-AS1, TECPR1, TEDC1, TELO2, Telomerase-vert, TENT2, TENT5A, TEPSIN, TERC, TESC,
TESK1, TESMIN, TEX10, TEX14, TEX19, TEX2, TEX22, TFAP2A, TFAP2E-AS1, TFB1M, TFB2M, TFCP2, TFEB, TFG, TFIP11, TFIP11-DT, TFPI, TGDS, TGIF1, TGIF2, TGM2, TGOLN2, THADA, THAP1, THAP10,
THAP11, THAP2, THAP4, THAP5, THAP6, THAP8, THAP9, THAP9-AS1, THBS3-AS1, THEM4, THNSL1, THOC1, THOC3, THOC5, THOC6, THRAP3, THRAP3P1, THRB, THTPA, THUMPD1, THUMPD3, THUMPD3-AS1, TIAL1, TICAM1, TICRR,
TIGD1, TIGD4, TIGD5, TIGD6, TIMELESS, TIMM10B, TIMM17A, TIMM22, TIMM23, TIMM23B, TIMM29, TIMM8A, TIMM8B, TIMM9, TIMMDC1, TINF2, TIPARP, TIPE1, TIPIN, TIPRL, TJP3, TK2, TKFC, TKT, TLCD1,
TLCD3B, TLE5, TLK2, TLN1, TM2D1, TM2D2, TM2D3, TM9SF1, TM9SF2, TM9SF4, TMA16, TMA7, TMBIM1, TMBIM4, TMBIM6, TMC4, TMC6, TMC8, TMCC1, TMCO1, TMED10, TMED2, TMED3, TMED7, TMED7-TICAM2,
TMED8, TMEM101, TMEM102, TMEM106A, TMEM11, TMEM11-DT, TMEM115, TMEM120A, TMEM123, TMEM126A, TMEM126B, TMEM127, TMEM128, TMEM129, TMEM131, TMEM132D-AS1, TMEM135, TMEM143, TMEM144, TMEM147, TMEM147-AS1, TMEM14A, TMEM14C, TMEM160, TMEM161B,
TMEM161B-DT, TMEM164, TMEM167A, TMEM167B, TMEM167B-DT, TMEM170A, TMEM177, TMEM179B, TMEM18, TMEM184B, TMEM184C, TMEM186, TMEM191A, TMEM198, TMEM198B, TMEM203, TMEM208, TMEM209, TMEM222, TMEM223, TMEM230, TMEM232, TMEM234, TMEM243, TMEM245,
TMEM248, TMEM250, TMEM258, TMEM260, TMEM267, TMEM277P, TMEM33, TMEM35B, TMEM38A, TMEM39A, TMEM41A, TMEM41B, TMEM44, TMEM50A, TMEM53, TMEM59, TMEM60, TMEM62, TMEM64, TMEM67, TMEM69, TMEM70, TMEM87A, TMEM87B, TMEM9,
TMEM91, TMEM94, TMEM9B, TMF1, TMIGD3, TMOD3, TMPO, TMPO-AS1, TMPOP2, TMPPE, TMPRSS4, TMSB4X, TMT1B, TMTC3, TMUB1, TMUB2, TMX1, TMX2, TMX2-CTNND1, TMX4, TNFAIP1, TNFAIP8, TNFRSF10A-DT, TNFRSF10B, TNFRSF1A,
TNFSF9, TNIP1, TNIP2, TNPO1, TNPO3, TNRC18, TNRC6B, TNRC6C, TNS2, TNS2-AS1, TOGARAM1, TOLLIP, TOM1L2, TOMM20, TOMM22, TOMM40, TOMM40L, TOMM5, TOMM6, TOMM7, TOP1, TOP1MT, TOP2A, TOP3A, TOP3B,
TOPBP1, TOR1A, TOR1AIP1, TOR2A, TOR3A, TOX4, TP53BP1, TP53RK, TPCN1, TPD52L2, TPGS1, TPH2, TPI1P2, TPK1, TPM3, TPM3P9, TPP2, TPR, TPRA1, TPRG1L, TPRKB, TPRN, TPX2, TRABD, TRABD-AS1,
TRADD, TRAF2, TRAF3IP2-AS1, TRAF6, TRAF7, TRAFD1, TRAIP, TRAJ7, TRAK1, TRAK2, TRAPPC1, TRAPPC11, TRAPPC12, TRAPPC14, TRAPPC2, TRAPPC2B, TRAPPC3, TRAPPC4, TRAPPC5, TRAPPC6A, TRAPPC8, TRAPPC9, TRCR1, TRGV8, TRIB1,
TRIM11, TRIM16, TRIM16L, TRIM28, TRIM29, TRIM32, TRIM34, TRIM35, TRIM38, TRIM4, TRIM41, TRIM5, TRIM62, TRIM68, TRIP10, TRIP12, TRIP4, TRIQK, TRIR, TRMT1, TRMT10A, TRMT10B, TRMT10C, TRMT11, TRMT112,
TRMT13, TRMT1L, TRMT2A, TRMT44, TRMT5, TRMT6, TRMT61B, TRMU, TRNAU1AP, TRNT1, TROAP, TRPS1, TRPT1, TRPV2, TRUB1, TRUB2, TSC1, TSC2, TSC22D4, TSEN2, TSEN54, TSG101, TSGA10, TSHZ1, TSKU,
TSKU-AS1, TSLIG1, TSLIG2, TSN, TSNAX, TSNAX-DISC1, TSNAX-DT, TSNAXIP1, TSPAN10, TSPAN4, TSPYL4, TSPYL6, TSR2, TSR3, TSSC2, TSSC4, TSSK3, TSSK6, TSTD2, TTBK2, TTC1, TTC12, TTC12-DT, TTC13, TTC14,
TTC14-DT, TTC16, TTC17, TTC23, TTC23L, TTC23L-AS1, TTC27, TTC33, TTC39A, TTC4, TTC7A, TTC9C, TTF1, TTF2, TTI1, TTI2, TTLL1, TTLL11, TTLL12, TTLL4, TTLL5, TTLL7, TUBA1A, TUBA1B, TUBA1C,
TUBA3FP, TUBAL3, TUBB, TUBB4B, TUBE1, TUBGCP4, TUBGCP5, TUBGCP6, TULP4, TUSC2, TUT1, TVP23B, TWF1, TXN2, TXNDC12, TXNDC17, TXNDC5, TXNDC9, TXNL1, TXNL4A, TXNL4B, TYW1, TYW1B, TYW2, TYW3,
TYW5, TZMP1, U2AF1L4, U2AF2, U2SURP, U2SURP-AS1, UBA1, UBA5, UBA52, UBA6, UBA6-DT, UBALD1, UBALD2, UBAP2L, UBB, UBC, UBE2A, UBE2B, UBE2D1, UBE2D3, UBE2E1, UBE2F, UBE2F-SCLY, UBE2G2, UBE2H,
UBE2I, UBE2L3, UBE2M, UBE2N, UBE2O, UBE2Q1, UBE2Q2P1, UBE2Q2P13, UBE2S, UBE2T, UBE2V1P4, UBE2Z, UBE3B, UBE3D, UBE4A, UBIAD1, UBL5, UBL7, UBL7-DT, UBLCP1, UBN2, UBOX5, UBP1, UBQLN4, UBR1,
UBR2, UBR7, UBTF, UBXN1, UBXN2B, UBXN4, UBXN6, UBXN8, UCA1, UCHL3, UCKL1, UCP2, UEVLD, UFC1, UFD1, UFD1-AS1, UFL1, UFM1, UFSP1, UGGT1, UGGT2, UGP2, UHMK1, UHRF2, UIMC1,
ULK3, ULK4, UMAD1, UMPS, UNC45A, UNC50, UPF2, UPF3A, UPP2, UQCC1, UQCC3, UQCC4, UQCC6, UQCR11, UQCRC2, UQCRFS1-DT, UQCRH, UQCRQ, UROD, UROS, USB1, USE1, USF1, USF3, USO1,
USP10, USP11, USP13, USP15, USP2, USP2-AS1, USP20, USP21, USP24, USP3, USP30, USP32, USP33, USP36, USP39, USP42, USP43, USP48, USP54, USP6NL, USP8, USPL1, UTP11, UTP14A, UTP15,
UTP18, UTP20, UTP23, UTP25, UTP3, UTP6, UVRAG, UVSSA, UXS1, UXT, VAC14, VAMP2, VAMP4, VAMP7, VAMP8, VAPA, VARS1, VARS2, VASP, VAV2, VCF1, VCF2, VCP, VCPIP1, VCPKMT,
VDAC2, VDAC3, VEZF1, VEZT, VGF, VILL, VIPAS39, VIPR1, VIRMA, VIRMA-DT, VKORC1, VMA12, VMA22, VMP1, VPS11, VPS13B, VPS13B-DT, VPS16, VPS18, VPS25, VPS26A, VPS26B, VPS26C, VPS29, VPS33A,
VPS33B, VPS33B-DT, VPS35L, VPS37B, VPS37C, VPS39, VPS41, VPS4A, VPS4B, VPS50, VPS51, VPS52, VPS53, VPS72, VPS8, VRK1, VRK3, VRTN, VTA1, VTI1A, VTI1B, VWA5A, VWA7, WAC, WARS1,
WARS2-AS1, WASF1, WASF2, WASH3P, WASHC2A, WASHC2C, WASHC2FP, WASHC3, WASHC5, WBP1, WDCP, WDFY2, WDHD1, WDR1, WDR11, WDR11-DT, WDR19, WDR24, WDR25, WDR27, WDR3, WDR31, WDR33, WDR36, WDR37,
WDR4, WDR43, WDR44, WDR45, WDR45B, WDR46, WDR5, WDR53, WDR54, WDR55, WDR59, WDR5B, WDR5B-DT, WDR62, WDR64, WDR7, WDR70, WDR73, WDR75, WDR76, WDR77, WDR82, WDR83, WDR83OS, WDR87,
WDSUB1, WDTC1, WEE1, WEE2-AS1, WFDC3, WHAMM, WHR1, WHRN, WIPF2, WIPI2, WNK1, WRAP53, WRAP73, WRNIP1, WSCD2, WWOX, WWP1, WWP2, XAB2, XIAP, XNDC1N, XPC, XPNPEP3, XPO1, XPO6,
XPO7, XPOT, XRCC2, XRCC3, XRCC4, XRCC5, XRN2, YARS1, YARS2, YBEY, YIF1A, YIF1B, YIPF1, YIPF2, YIPF3, YIPF4, YIPF6, YIPF7, YJU2, YJU2B, YKT6, YME1L1, YOD1, YPEL2, YPEL4,
YPEL5, YRDC, YTHDF2, YTHDF3, YWHAB, YWHAE, YWHAG, YWHAQ, YWHAZ, YY1AP1, Y_RNA, Z93241.1, Z98752.4, Z98884.1, Z99774.1, ZAR1L, ZBBX, ZBED11, ZBED6, ZBED8L, ZBTB11, ZBTB14, ZBTB17, ZBTB20, ZBTB21,
ZBTB22, ZBTB24, ZBTB26, ZBTB3, ZBTB34, ZBTB37, ZBTB38, ZBTB40, ZBTB41, ZBTB43, ZBTB45, ZBTB48, ZBTB49, ZBTB5, ZBTB6, ZBTB7B, ZBTB9, ZC2HC1C, ZC3H10, ZC3H11A, ZC3H12A, ZC3H12B, ZC3H13, ZC3H15, ZC3H3,
ZC3H6, ZC3H7B, ZC3HC1, ZCCHC17, ZCCHC2, ZCCHC24, ZCCHC7, ZCCHC8, ZCWPW2, ZDHHC1, ZDHHC12, ZDHHC13, ZDHHC14, ZDHHC16, ZDHHC2, ZDHHC21, ZDHHC24, ZDHHC5, ZDHHC6, ZEB1, ZEB1-AS1, ZEB2, ZEB2-AS1, ZER1, ZFAND2A,
ZFAND2A-DT, ZFAND3, ZFAND3-DT, ZFAND4, ZFAND6, ZFC3H1, ZFHX3, ZFHX3-AS1, ZFP1, ZFP36, ZFP36L1, ZFP37, ZFP62, ZFP64, ZFP69, ZFP69B, ZFP90, ZFP91, ZFPL1, ZFTRAF1, ZFYVE1, ZFYVE16, ZFYVE19, ZFYVE21, ZFYVE26,
ZFYVE27, ZFYVE28, ZGPAT, ZIC2, ZKSCAN1, ZKSCAN3, ZKSCAN4, ZKSCAN5, ZKSCAN8, ZMAT1, ZMAT2, ZMPSTE24, ZMYM3, ZMYM4, ZMYM5, ZMYM6, ZMYND12, ZMYND8, ZNF100, ZNF101, ZNF106, ZNF107, ZNF133, ZNF134, ZNF14,
ZNF140, ZNF143, ZNF143-AS1, ZNF146, ZNF148, ZNF155, ZNF16, ZNF160, ZNF165, ZNF169, ZNF17, ZNF174, ZNF175, ZNF180, ZNF181, ZNF182, ZNF184, ZNF189, ZNF195, ZNF20, ZNF200, ZNF205, ZNF211, ZNF212, ZNF213,
ZNF213-AS1, ZNF219, ZNF22-AS1, ZNF221, ZNF222, ZNF223, ZNF225, ZNF225-AS1, ZNF226, ZNF227, ZNF229, ZNF230, ZNF230-DT, ZNF232, ZNF232-AS1, ZNF233, ZNF234, ZNF235, ZNF236, ZNF24, ZNF25, ZNF25-DT, ZNF250, ZNF252P, ZNF254,
ZNF257, ZNF26, ZNF263, ZNF264, ZNF266, ZNF267, ZNF268, ZNF273, ZNF274, ZNF277, ZNF28, ZNF280D, ZNF282, ZNF283, ZNF284, ZNF286A, ZNF286B, ZNF292, ZNF300, ZNF300P1, ZNF304, ZNF311, ZNF317, ZNF318, ZNF319,
ZNF320, ZNF321P, ZNF324, ZNF324B, ZNF326, ZNF329, ZNF331, ZNF333, ZNF334, ZNF335, ZNF33A, ZNF33B, ZNF34, ZNF341-AS1, ZNF343, ZNF347, ZNF35, ZNF350, ZNF350-AS1, ZNF354A, ZNF354B, ZNF367, ZNF37A, ZNF37BP, ZNF383,
ZNF384, ZNF391, ZNF394, ZNF396, ZNF397, ZNF398, ZNF407, ZNF407-AS1, ZNF408, ZNF41, ZNF410, ZNF414, ZNF416, ZNF417, ZNF419, ZNF425, ZNF43, ZNF430, ZNF431, ZNF432, ZNF436, ZNF436-AS1, ZNF44, ZNF440, ZNF441,
ZNF442, ZNF444, ZNF446, ZNF45, ZNF451, ZNF460, ZNF468, ZNF473, ZNF473-AS1, ZNF48, ZNF480, ZNF484, ZNF485, ZNF486, ZNF487, ZNF490, ZNF493, ZNF496, ZNF501, ZNF512, ZNF513, ZNF518A, ZNF519, ZNF524, ZNF525,
ZNF528, ZNF528-AS1, ZNF529, ZNF529-AS1, ZNF530, ZNF540, ZNF543, ZNF546, ZNF547, ZNF548, ZNF550, ZNF551, ZNF552, ZNF554, ZNF557, ZNF561, ZNF561-AS1, ZNF564, ZNF565, ZNF569, ZNF56P, ZNF57, ZNF570, ZNF571, ZNF572,
ZNF577, ZNF579, ZNF580, ZNF581, ZNF582, ZNF582-DT, ZNF584, ZNF585A, ZNF585B, ZNF586, ZNF587, ZNF587B, ZNF593, ZNF594, ZNF594-DT, ZNF596, ZNF599, ZNF600, ZNF609, ZNF611, ZNF621, ZNF622, ZNF623, ZNF626, ZNF630,
ZNF646, ZNF649, ZNF649-AS1, ZNF653, ZNF654, ZNF655, ZNF66, ZNF665, ZNF668, ZNF669, ZNF671, ZNF672, ZNF674, ZNF674-AS1, ZNF675, ZNF678, ZNF680, ZNF681, ZNF684, ZNF687, ZNF687-AS1, ZNF689, ZNF691, ZNF691-DT, ZNF692,
ZNF692-DT, ZNF695, ZNF696, ZNF697, ZNF700, ZNF701, ZNF702P, ZNF708, ZNF710, ZNF717, ZNF721, ZNF724, ZNF726, ZNF730, ZNF736, ZNF738, ZNF74, ZNF740, ZNF749, ZNF76, ZNF761, ZNF764, ZNF765, ZNF766, ZNF772,
ZNF774, ZNF775, ZNF776, ZNF778, ZNF778-DT, ZNF780A, ZNF785, ZNF787, ZNF79, ZNF791, ZNF804A, ZNF805, ZNF808, ZNF81, ZNF813, ZNF816, ZNF816-ZNF321P, ZNF818P, ZNF821, ZNF83, ZNF837, ZNF84, ZNF84-DT, ZNF841, ZNF845,
ZNF862, ZNF865, ZNF879, ZNF890P, ZNF91, ZNF92, ZNF93, ZNHIT1, ZNHIT2, ZNHIT3, ZNHIT6, ZNRD2, ZNRF2, ZPR1, ZRANB2, ZRANB2-DT, ZSCAN12, ZSCAN20, ZSCAN21, ZSCAN29, ZSCAN32, ZSCAN5A, ZSCAN5A-AS1, ZSCAN9, ZSWIM1,
ZSWIM3, ZSWIM4, ZSWIM6, ZSWIM8, ZSWIM9, ZUP1, ZW10, ZWILCH, ZWINT, ZZEF1
